Compounds and their targets, Probes & Drugs
Organism: Homo sapiens

R-68151: ALOX5 (cellular pActivity 6.3)
PD182105: ALOX5 (cellular pActivity 6.31)
PD187456: ALOX5 (cellular pActivity 6.36)
PD187457: ALOX5 (cellular pActivity 6.37)
PD187398: ALOX5 (cellular pActivity 6.42)
PD187455: ALOX5 (cellular pActivity 6.42)
PD180384: ALOX5 (cellular pActivity 6.44)
PD126638: ALOX5 (cellular pActivity 6.48)
N-Hydroxy-4-naphthalen-2-yl-benzamide: ALOX5 (cellular pActivity 6.48)
PD179895: ALOX5 (cellular pActivity 6.57)
L-651896: ALOX5 (cellular pActivity 6.6); PTGS1 (cellular pActivity 4.24); PTGS2 (cellular pActivity 4.24)
PD187450: ALOX5 (cellular pActivity 6.68)
TMK-777: ALOX5 (cellular pActivity 6.82)
WY-50295: ALOX5 (cellular pActivity 6.89)
PD181296: ALOX5 (cellular pActivity 6.89)
PD180909: ALOX5 (cellular pActivity 7.0)
PD187454: ALOX5 (cellular pActivity 7.0)
PD187403: ALOX5 (cellular pActivity 7.08)
PD181294: ALOX5 (cellular pActivity 7.16)
AZD-4769: ALOX5 (cellular pActivity 7.16); EGFR (inhibitor; drug target)
ETH615: ALOX5 (cellular pActivity 7.7)
P 10294: ALOX5 (cellular pActivity 7.7)
PD055439: ALOX5 (cellular pActivity 7.7); NOX1 (cellular pActivity 6.04)
RILOPIROX: ALOX5 (inhibitor)
PD086470: ALOX5 (inhibitor; biochemical pActivity 6.05)
PF-4191834: ALOX5 (inhibitor; biochemical pActivity 6.64; drug target)
MLN-977: ALOX5 (inhibitor; biochemical pActivity 6.93)
CJ-13610: ALOX5 (inhibitor; biochemical pActivity 7.15)
TIPELUKAST: ALOX5 (modulator)
L-689065: ALOX5AP (biochemical pActivity 4.66); ALOX5 (biochemical pActivity 7.66)
PD219068: ALOX5AP (biochemical pActivity 5.14)
PD219060: ALOX5AP (biochemical pActivity 5.32)
PD219052: ALOX5AP (biochemical pActivity 5.42)
PD219047: ALOX5AP (biochemical pActivity 5.47)
PD219048: ALOX5AP (biochemical pActivity 5.54)
PD219033: ALOX5AP (biochemical pActivity 6.01)
PD219049: ALOX5AP (biochemical pActivity 6.3)
PD219053: ALOX5AP (biochemical pActivity 6.36)
AM-103: ALOX5AP (biochemical pActivity 7.6; cellular pActivity 8.92)
AM679: ALOX5AP (biochemical pActivity 8.66); CYP2C9 (biochemical pActivity 5.43); CYP3A4 (biochemical pActivity 4.78)
